Organism: Schizosaccharomyces pombe
Source: PomBase single-locus phenotype annotations

Genes whose perturbation gives this phenotype (1):
- klp6 (kinesin-8 family plus-end directed microtubule motor Klp6): klp5N/klp6C (fusion_or_chimera, Not assayed or wild type, microscopy) PMID:18799626

Further genes annotated to more specific terms (4):
clp1, rad3, pmk1, cdc2

Phenotype: delayed onset of protein localization to mitotic spindle
A cell phenotype observed in the vegetative growth phase of the life cycle in which the localization of a protein to the mitotic spindle begins later than normal.
Identifier: FYPO:0003226
Synonyms: delayed onset of protein localisation to mitotic spindle; delayed onset of protein mitotic spindle to mitotic spindle during vegetative growth; delayed protein localization to mitotic spindle
Parent terms: is a abnormal protein localization to mitotic spindle
Child terms with annotated genes: delayed onset of protein localization to nucleoplasm during cellular response to hydrogen peroxide (4)
